Gene list: Thoracic thymus_CT1_plasmacytoid dendritic cell
Species: Homo sapiens
Database: Harmonizome dataset HuBMAP ASCT+B Annotations
Link: http://purl.obolibrary.org/obo/CL_0000942
Set type: cell type
Association: gene-cell type associations from curated genetic association studies
Measurement: association by various assays and literature curation

Genes (12):
IRF7, CLEC4C, UGCG, JCHAIN, PLD4, IRF8, CCDC50, GZMB, IL3RA, ANPEP, LILRA4, PLAC8
